Signal transducer and activator of transcription 1 (STAT1)
Therapeutic Target Database, patented-recorded target

Gene: STAT1
Synonyms: Transcription factor ISGF-3 components p91/p84; Signal transducers and activators of transcription factor; Signal transducer and activator of transcription 1-alpha/beta; STAT-1; P91
Class: Transcription factor
Function: Following type I IFN (IFN-alpha and IFN-beta) binding to cell surface receptors, signaling via protein kinases leads to activation of Jak kinases (TYK2 and JAK1) and to tyrosine phosphorylation of STAT1 and STAT2. The phosphorylated STATs dimerize and associate with ISGF3G/IRF-9 to form a complex termed ISGF3 transcription factor, that enters the nucleus. ISGF3 binds to the IFN stimulated response element (ISRE) to activate the transcription of IFN-stimulated genes (ISG), which drive the cell in an antiviral state. In response to type II IFN (IFN-gamma), STAT1 is tyrosine- and serine-phosphorylated. It then forms a homodimer termed IFN-gamma-activated factor (GAF), migrates into the nucleus and binds to the IFN gamma activated sequence (GAS) to drive the expression of the target genes, inducing a cellular antiviral state. Becomes activated in response to KITLG/SCF and KIT signaling. May mediate cellular responses to activated FGFR1, FGFR2, FGFR3 and FGFR4. Signal transducer and transcription activator that mediates cellular responses to interferons (IFNs), cytokine KITLG/SCF and other cytokines and other growth factors.

Drugs by highest clinical status
Patented: Peptide analog 8 (inhibitor); Oxazole derivative 1 (inhibitor); Peptidomimetic analog 5 (inhibitor); Platinum IV complexe 1 (inhibitor); PMID26394986-Compound-10 (inhibitor)
Discontinued in Phase 2: AVT-02 UE (inhibitor)
